Progressive hemifacial atrophy
Homo sapiens, Enrichr library Rare Diseases AutoRIF Gene Lists

Set type: genes associated with a disease
Resource: https://amp.pharm.mssm.edu/geneshot/

Genes (37):
ABO, ADM, APP, BOK, BOLL, C2, C3, CAD, CD14, CD33, DCN, EVC, FGF2, FGFR2, FRG1, FRY, GNAQ, HP, JPH1, KIN, MAL, MANEA, MARS1, MIA, NF1,
PALM, POLE, POR, PRKN, RASA1, REN, SAG, SMS, SRI, SRMS, TARDBP, VCP
